GO0035914 skeletal muscle cell differentiation
Homo sapiens, miEAA, miRWalk GO mature

microRNAs (23):
- hsa-miR-1-3p
- hsa-miR-103a-3p
- hsa-miR-10a-5p
- hsa-miR-10b-5p
- hsa-miR-124-3p
- hsa-miR-125b-5p
- hsa-miR-128-3p
- hsa-miR-132-3p
- hsa-miR-155-5p
- hsa-miR-15a-5p
- hsa-miR-16-5p
- hsa-miR-181a-5p
- hsa-miR-193b-3p
- hsa-miR-22-3p
- hsa-miR-23a-3p
- hsa-miR-25-3p
- hsa-miR-320b
- hsa-miR-331-3p
- hsa-miR-335-5p
- hsa-miR-484
- hsa-miR-615-3p
- hsa-miR-7-5p
- hsa-miR-92a-3p
